Organism: Homo sapiens
Source: DisGeNET, all sources
Class: Disease or Syndrome

Score below 0.1, mostly text-mined (7):
- IL13 (interleukin 13)
- MT-CO2 (mitochondrially encoded cytochrome c oxidase II)
- PTGS2 (prostaglandin-endoperoxide synthase 2)
- IL17D (interleukin 17D)
- MYDGF (myeloid derived growth factor)
- IL27 (interleukin 27)
- MTCO2P12 (MT-CO2 pseudogene 12)

Disease: Parainfluenza Virus Infections
UMLS: C0302507
